Organism: Homo sapiens
Source: miEAA, NPInter mature

microRNAs (13):
hsa-miR-155-3p, hsa-miR-186-3p, hsa-miR-320b, hsa-miR-320c, hsa-miR-320d, hsa-miR-338-3p, hsa-miR-346, hsa-miR-365a-3p, hsa-miR-365b-3p, hsa-miR-382-5p, hsa-miR-4284, hsa-miR-4429, hsa-miR-744-3p

microRNA set: EIF2A
